Organism: Homo sapiens
Source: Human Phenotype Ontology gene annotations

Genes with this phenotype in their diseases (20):
- DHX37 (DEAH-box helicase 37): 46,XY partial gonadal dysgenesis (ORPHA:251510, very frequent)
- MAP3K1 (mitogen-activated protein kinase kinase kinase 1): 46,XY partial gonadal dysgenesis (ORPHA:251510, very frequent)
- AGPAT2 (1-acylglycerol-3-phosphate O-acyltransferase 2): congenital generalized lipodystrophy type 1 (OMIM:608594)
- GALT (galactose-1-phosphate uridylyltransferase): Classic galactosemia (ORPHA:79239, frequent)
- BSCL2 (BSCL2 lipid droplet biogenesis associated, seipin): congenital generalized lipodystrophy type 2 (OMIM:269700)
- CDH23 (cadherin related 23): TSH-secreting pituitary adenoma (ORPHA:91347, frequent); Prolactinoma (ORPHA:2965, very frequent)
- MEN1 (menin 1): Prolactinoma (ORPHA:2965, very frequent)
- CYP17A1 (cytochrome P450 family 17 subfamily A member 1): 46,XY difference of sex development due to isolated 17,20-lyase deficiency (ORPHA:90796, frequent)
- BLM (BLM RecQ like helicase): Bloom syndrome (OMIM:210900)
- WWOX (WW domain containing oxidoreductase): 46,XY partial gonadal dysgenesis (ORPHA:251510, very frequent)
- GATA4 (GATA binding protein 4): 46,XY partial gonadal dysgenesis (ORPHA:251510, very frequent)
- NR0B1 (nuclear receptor subfamily 0 group B member 1): 46,XY partial gonadal dysgenesis (ORPHA:251510, very frequent)
- AIP (AHR interacting HSP90 co-chaperone): Prolactinoma (ORPHA:2965, very frequent)
- NR5A1 (nuclear receptor subfamily 5 group A member 1): 46,XY partial gonadal dysgenesis (ORPHA:251510, very frequent)
- SRY (sex determining region Y): 46,XY partial gonadal dysgenesis (ORPHA:251510, very frequent)
- SOX9 (SRY-box transcription factor 9): 46,XY partial gonadal dysgenesis (ORPHA:251510, very frequent)
- WT1 (WT1 transcription factor): 46,XY partial gonadal dysgenesis (ORPHA:251510, very frequent)
- VAMP7 (vesicle associated membrane protein 7): 46,XY partial gonadal dysgenesis (ORPHA:251510, very frequent)
- CYB5A (cytochrome b5 type A): 46,XY difference of sex development due to isolated 17,20-lyase deficiency (ORPHA:90796, frequent)
- ZFPM2 (zinc finger protein, FOG family member 2): 46,XY partial gonadal dysgenesis (ORPHA:251510, very frequent)

Further genes annotated to more specific terms (96):
ASTL, BRWD1, BTG4, CCDC39, CCDC40, CCNO, CDC20, CFAP221, CFAP298, CFAP300, CFAP74, CHEK1, CLXN, CYP19A1, DAW1, DNAAF1, DNAAF11, DNAAF19, DNAAF2, DNAAF3, DNAAF4, DNAAF5, DNAAF6, DNAH1, DNAH11,
DNAH5, DNAH7, DNAH9, DNAI1, DNAI2, DNAJB13, DNAL1, DRC1, DRC2, DRC4, FBXO43, FIGLA, FOXJ1, FOXL2, GAS2L2, GGPS1, HSF2BP, HYDIN, KASH5, KPNA7, LRRC56, MCIDAS, MEI1, MEIOB, MGA,
MOS, MSH4, MSH5, NEK10, NLRP2, NLRP5, NLRP7, NME5, NME8, ODAD1, ODAD2, ODAD3, ODAD4, OFD1, PABPC1L, PADI6, PANX1, PATL2, PGR, POF1B, PRLR, PSMC3IP, REC114, RPGR, RSPH1,
RSPH3, RSPH4A, RSPH9, SPAG1, SPATA22, SPEF2, STK36, SYCP2L, TLE6, TOP6BL, TRIP13, TTC12, TUBA1C, TUBA4A, TUBB8, WEE2, ZFP36L2, ZMYND10, ZP1, ZP2, ZP3

Phenotype: Decreased fertility in females
Identifier: HP:0000868
Synonyms: Reduced fertility in females
Parent terms: is a Decreased fertility
Child terms with annotated genes: Female infertility (96)
